Organism: Mus musculus (genes given as human orthologs)
Source: Harmonizome dataset MPO Gene-Phenotype Associations
Set type: phenotype
Association: gene-phenotype associations from phenotyping studies of knockout mice
Measurement: association by various assays depending on phenotype

Genes (10):
PDX1 IRAG1 PRKG1 NPR2 FOXL1 NOS1 SOX11 SPDEF AHR GDNF

Set: abnormal stomach pyloric region morphology
any structural anomaly of the stomach tissue region surrounding and controlling the distal outlet of the stomach, which opens into the duodenum (Mammalian Phenotype Ontology, MP_0010785)
Link: http://www.informatics.jax.org/searches/Phat.cgi?id=MP:0010785
